Organism: Homo sapiens
Source: ChEA3 tissue library, osteoblast
Content: genes co-expressed with the factor in samples of this tissue

Co-expressed genes (300):
DSE ZNF484 SHPRH ZNF805 KIAA0825 ZBED6 AC092881.1 ZNF772 RP11-484L7.2 AC000367.1 TRPM7 TBL1XR1 BRWD1 FRS2 VPS13C N4BP2 BIRC6 HSPD1P11 TCP11L2 MGA TIGD1 ZZZ3 ATM HIPK3 ANKRD44
SMG1P1 ATAD2B ANKRD36C CPLANE1 BLTP1 RB1CC1 SETX PRDM5 ACAP2 STXBP5 PGBD2 KANSL1L KLHL11 ZBTB20 RNF169 HERC1 SLC30A7 SMG1P3 SNX13 GCSAML PALS2 ZSCAN23 TTC34 KLHL24 ICA1L
ATG2B NBAS TECRL LRBA KDM5A AP000769.1 ZNF776 DYNC2H1 ZNF652 GDAP2 POFUT3 DMXL1 STON2 PAPOLG CCDC171 ZNF460 RP4-777G9.1 HLA-Z RP11-410C4.2 ELOBP4 ARHGAP12 HSBP1P1 CTD-2008O4.1 H4C4 BICC1
RAB37 ANKRD36 RP11-3K24.3 RP11-277I20.2 RP11-176H8.1 TAS2R9 KCNJ13 ILF2P1 ZNF717 CHCHD4P5 RICTOR USP34 B3GAT1 H2AC15 GPC6 AC005086.3 FAM151B ZNF417 ADGB CATSPERT BMS1P22 DNAH7 SLCO4C1 GPR22 NFU1P2
SNRPGP18 TRAPPC2P2 IPO8P1 MTRNR2L10 SLC25A47P1 CCDC7 RP11-272L13.4 OR7E2P DST SWT1 MED13 PHB1P2 RP11-666A8.11 CCDC144CP CTB-159G17.4 RPS16P5 VNN3P RP1-102G20.4 MAPK9 ZSCAN12 SHOC1 H2AC21 RPS3AP42 TRAPPC8 AP000857.2
ATL3 STXBP4 RIMBP3C RP11-124L9.1 RP11-43D4.2 MIB1 H4C2 TULP4 H4C5 RP11-532F6.2 RP11-317B17.4 OR3D1P H2AC20 RPS26P5 UBR5 AC083875.2 RP11-272L13.2 ZNF442 TOGARAM1 AC004945.1 PLCG2 DAOA RP13-461N9.2 ERCC6L2 HLA-DPB2
PIKFYVE OR7E13P SLFN5 ZNF490 CSPG4P11 ZNF221 RP11-21M7.2 MTRNR2L13 RP11-8L18.3 VPS13D TMEM14EP TAS2R30 RP11-453N18.1 UHRF2P1 ZNF141 AC007327.6 AL358113.1 ATF2 RP11-420B22.2 DENND4C BAZ2B MTRNR2L1 ZYG11B EIF4E2P1 ZNF836
TRAJ5 OMG H2AC4 AC093084.1 H1-5 RP11-403I13.4 DUTP7 RESF1 CTD-2339M3.1 POU5F2 RP11-201O14.1 AC074375.1 RP5-916O11.3 ZNF782 CTC-527H23.1 KATNBL1P2 SUMO2P14 RTL1 FMO5 TNPO1P1 RP11-162A12.3 MCM9 EXOC4 WASHC4 RP11-322D14.1
MARK2P8 RP11-307N16.6 RP11-5N19.3 RPL18P10 EVI2A RPS4XP5 RP3-453I5.2 MTRNR2L8 MTRNR2L12 RSU1P3 RP11-81B10.2 TMEM33 RP11-673D15.7 PCNAP1 ANKAR TMEM135 RP11-525G12.1 DSEL GPATCH2 RP11-613M10.8 JMY H4C16 UBR2 AC004076.9 SPG11
KIF27 H1-4 RP11-170N16.2 APOBEC4 RP11-673D15.8 LARP4P RPL36AP48 PSAPL1 CFL1P3 H4C6 H2BC3 USP9X VPS50 RP1-27C22.1 HECTD1 RP11-430H12.2 RP11-393I2.2 KRT18P31 POMK ZBTB37 RP1-34B20.21 RPL17P17 KCND2 SMG1P4 PYGO1
DNAJC19P8 SNX2P2 FAM204CP SOX4 USP45 RP11-795J1.2 TBC1D32 FNIP1 PHF3 CEP162 ZNF808 EPC1 RP11-631M6.3 CTNNB1 RLIM ZNF638 ZBTB41 RP11-19G24.2 GPR137C ATMIN ZNF510 RP11-144O23.22 RAB11FIP1P1 BMS1P7 COX6CP15
PCDHGB9P PARGP1 PPP1R17 H2BC13 RP11-320P11.1 DENND1B ANKRD30BL APLF IL7 LHFPL5 FAM185A PTEN MIER1 FZD5 PM20D1 HAPSTR1 NIP7P3 ZNF555 APPBP2 TDRD3 METTL25 VPS13B KRABD2 KRT18P60 RP11-768G7.1

Transcription factor: ZSCAN31 (zinc finger and SCAN domain containing 31)
